# TG(20:3n6/14:1(9Z)/22:4(7Z,10Z,13Z,16Z))

Organism: Homo sapiens
Source: Harmonizome dataset HMDB Metabolites of Enzymes
Set type: metabolite
Association: protein-metabolite associations by manual literature curation
Measurement: association by literature curation

Genes (34):
APOA1, APOA4, APOA5, APOB, APOC3, APOE, CD36, CEL, CES1, CETP, CPT1A, CPT1B, CPT2, DGAT1, DGAT2, LIPA, LIPC, LIPE, LIPF, LIPG, LPL, MGLL, MOGAT1, MOGAT2, MOGAT3,
MTTP, P4HB, PLB1, PNLIP, PNLIPRP1, PNLIPRP2, PNPLA3, PNPLA4, SLC27A1

Link: http://www.hmdb.ca/metabolites/HMDB53740
